Cell type: Embryonic stem cell, Embryo
Species: Homo sapiens
Database: CellMarker 2.0
Cell Ontology: CL:0002322
Papers: Quantitative expression of Oct-3/4 defines differentiation, dedifferentiation or self-renewal of ES cells. Nature genetics 2000 (PMID 10742100) | Human Wharton's jelly stem cells have unique transcriptome profiles compared to human embryonic stem cells and other mesenchymal stem cells. Stem cell reviews and reports 2010 (PMID 20602182) | Derivation and characterization of novel nonhuman primate embryonic stem cell lines from in vitro-fertilized baboon preimplantation embryos. Stem cells and development 2010 (PMID 20874104) | A whole-mechanical method to establish human embryonic stem cell line HN4 from discarded embryos. Cytotechnology 2010 (PMID 20976554) | Derivation of multiple cranial tissues and isolation of lens epithelium-like cells from human embryonic stem cells. Stem cells translational medicine 2013 (PMID 23341438) | Human amniotic epithelial cells cultured in substitute serum medium maintain their stem cell characteristics for up to four passages. International journal of stem cells 2011 (PMID 24298345) | Human amniotic fluid stem cells possess the potential to differentiate into primordial follicle oocytes in vitro. Biology of reproduction 2014 (PMID 24571984) | Dedifferentiation into blastomere-like cancer stem cells via formation of polyploid giant cancer cells. Oncogene 2017 (PMID 28436947)
Tissue: Embryo
Condition: normal

Marker genes (17):
- LEFTY2 (left-right determination factor 2): reported as LEFTYA; experiment (PMID 20874104)
- REXO1 (RNA exonuclease 1 homolog): reported as REX1; experiment (PMID 20874104)
- P75: experiment (PMID 23341438)
- SSEA1: experiment (PMID 28436947)
- FORSE1: experiment (PMID 23341438)
- αSMA: experiment (PMID 35179799)
- NANOG (Nanog homeobox): experiment (PMID 20602182, 20874104, 24298345, 24571984, 28436947)
- TRA-1-60: experiment (PMID 20976554, 24298345)
- TRA-1-81: experiment (PMID 20976554)
- SOX2 (SRY-box transcription factor 2): experiment (PMID 20602182, 20874104, 24298345, 24571984, 28436947, 33731924)
- POU5F1 (POU class 5 homeobox 1): reported as OCT4; experiment (PMID 20874104, 24298345, 24571984, 28436947)
- SSEA-3: experiment (PMID 20976554, 24298345)
- B3GAT1 (beta-1,3-glucuronyltransferase 1): reported as HNK1; experiment (PMID 23341438)
- TERT (telomerase reverse transcriptase): experiment (PMID 20874104)
- SSEA-4: experiment (PMID 20976554, 24298345)
- FUT4 (fucosyltransferase 4): reported as CD15; experiment (PMID 23341438)
- LIN28A (lin-28 RNA binding posttranscriptional regulator A): reported as LIN28; experiment (PMID 20602182)
